Regulator: ZBTB5 (zinc finger and BTB domain containing 5)
Species: Homo sapiens
Database: RegNetwork

Targets (1):
- CDKN1A (cyclin dependent kinase inhibitor 1A)
